# ICD10:K70

Organism: Homo sapiens
Source: DISEASES (Jensen lab), knowledge channel; confidence from 1 to 5

Genes annotated directly: confidence 5, MedlinePlus (6):
MBOAT7, APOC3, TM6SF2, GCKR, TRIB1, PNPLA3
